# MP_IMPAIRED_BEHAVIORAL_RESPONSE_TO_XENOBIOTIC

Organism: Mus musculus
Source: MSigDB 2026.2.Mm, Mammalian Phenotype Ontology

decreased sensitivity to a foreign compound capable of inducing the appearance of behavioral response, such as consumption preference, induced hyperactivity or stereotypic behavior, or increased dosage threshold for the appearance of the behavioral response

Members (83):
A4galt, Adcy5, Adora2a, Adra1b, Adra1d, Apba1, Aqp4, Cacna1b, Cacna1g, Cacna2d1, Cacnb4, Calca, Cckbr, Cd81, Chrm2, Chrm5, Chrna4, Cnr1, Cyfip2, Dao, Dgkb, Dlg4, Dlk2, Drd1, Drd2,
Drd3, Drd4, Fmc1, Gabbr1, Gabbr2, Gabra1, Gabra2, Gabra4, Gabrb3, Gabrd, Gabre, Gabrg2, Gm41261, Gnaz, Gprasp1, Gprin3, Grm5, Hipk2, Hltf, Htr2c, Htr6, Kcnk2, Kit, Lrrk2, Mchr1,
Mgll, Mir425, Npy1r, Nr1d2, Nr1i2, Oprk1, Oprl1, Oprm1, Pdlim5, Plat, Plcl1, Ppp1r1b, Prkcg, Prkn, Psmc5, Rgs4, Rps6ka5, S100a10, Serpina6, Sipa1l1, Slc17a8, Slc18a2, Slc29a1, Slc6a2, Slc6a4,
Tacr1, Tamalin, Taok2, Taok3, Trpv1, Unc79, Upp1, Wfs1

Exact source: MP:0009747
